Organism: Homo sapiens
Source: miEAA, miRTarBase mature

microRNAs (3):
hsa-miR-19b-3p, hsa-miR-193b-3p, hsa-miR-92a-3p

microRNA set: MRPL32
